# Osteogenic cell, Oral cavity

Organism: Mus musculus
Source: CellMarker 2.0
Tissue: Oral cavity
Condition: normal

Marker genes (3):
- Ocn: experiment (PMID 31832519)
- Runx2 (runt related transcription factor 2): experiment (PMID 31832519)
- Atrnl1 (attractin like 1): reported as Alp; experiment (PMID 31832519)

Cell Ontology: CL:0001035
Papers: Decreased osteogenic activity and mineralization of alveolar bone cells from a patient with amelogenesis imperfecta and FAM83H 1261G>T mutation. Genes & diseases 2019 (PMID 31832519)
